DHX8
Homo sapiens, miEAA, miRTarBase mature

microRNAs (7):
hsa-miR-1180-3p, hsa-miR-16-5p, hsa-miR-30a-5p, hsa-miR-30c-5p, hsa-miR-331-3p, hsa-miR-92a-3p, hsa-miR-935
